Factor: GATA1 (GATA binding protein 1)
Organism: Homo sapiens
Source: ChIP-Atlas target genes
Method: ChIP-seq peaks within 1 kb of the transcription start site, averaged over public experiments; at most 1,000 genes are listed

Genes ranked by mean peak score (1000):
NFE2, LYL1, MARCHF2, PPOX, DNAJB2, TAL1, ZSCAN31, MAN2A2, GP1BB, C21orf58, IL1R1, TFR2, ERMAP, SLFN14, ST6GAL1, MOB1B, BNIP3L, RIPOR3, HLTF, GYPB, HERC1, SLC14A1, GYPE, GYPA, BLVRB,
KEL, SACK1A, FKBP8, ATG4D, COX7C, TMCC2, ANK1, RFX1, ART4, SPECC1, PRR5, SDE2, MST1, HMBS, SLC25A37, CD59, CMIP, GPR137, SMG7, ZNF451, MTRFR, KIAA1586, TMBIM1, S100Z, HEMGN,
TIMM10, ATG4C, ABCC5, CLCN3, CPOX, PITHD1, STK40, SPINK4, CPQ, P2RX6, HK1, FDPS, ACOT7, VILL, CRKL, SH2B3, CALM2, TMPPE, GLB1, NUDT3, RTL10, GNB1L, TCP11L2, TMEM9, OR52A1,
H4C4, SPI1, TRIM10, EPB42, SAMD4A, SYNRG, KLC2, CAT, ABCF3, SAMSN1, HTRA2, TMCC1, NPAT, ATM, FOXO3, FTH1, PSAP, HDAC6, CD36, POLR3B, ICAM2, AQP8, SYF2, CAB39, UROD,
YWHAH-AS1, RHOT1, HINT1, FAM32A, ZNF669, WRN, C3orf86P, DEDD2, RHBDD1, PTMS, RFT1, RHCE, SPTB, ZNF526, NAA38, ASIC4, CYB5D1, PRXL2B, RAB3IL1, TIGAR, EHBP1L1, AQP10, PNPLA6, BTNL10P, HNMT,
INSIG1, SAE1, CCRL2, CHPT1, CSTF1, AURKA, RGPD8, RGPD5, AMFR, H2AC15, MATCAP1, SLC30A6, APEH, RGPD6, KLF1, GRAP2, TMEM64, DMTN, APOBEC3C, TNFRSF19, ST7, UNC13D, RUNX1T1, LBR, GSTO1,
ZNF721, PIGG, H4C8, SLC18B1, FIS1, RESF1, CBLL1, TMC6, NUP153, MORC3, DDX41, CA1, CRIP1, PIKFYVE, RUSF1, ETFDH, NEMF, HEXIM1, PPAN-P2RY11, PPAN, ZNG1E, NFYC, ELOVL1, MAP1LC3B2, TRAF4,
PKHD1L1, GCSAML, TXNRD2, CAPN1, CASS4, PABIR3, TNFAIP8, C4orf46, SLC39A3, DAB2, CASP10, TNPO1, ZNG1C, NOS3, SPMIP8, TMCC3, GPR146, HNRNPL, RILP, LATS1, PLAAT5, KMT5A, CYB5R4, ETFA, H2BC15,
USP9X, MYO1C, PPP1R15A, AMPD3, GPN2, SS18L2, METTL13, TUT1, ATP2C1, SEC22C, MAPKAPK3, USP6NL, STOM, AKT1S1, DAAM1, MYL12A, ZNG1F, PCCB, SRSF1, TMEM86B, ANKRD61, G3BP2, RHD, C5orf24, SREBF1,
SAYSD1, DCAF7, DCUN1D5, GPHRA, KMT5C, STEAP3, BTG2, RAD23A, OBSL1, INHA, SLC38A8, NDFIP1, FDFT1, CHCHD2, RELT, SEC14L4, ANXA2R, CDC27, NDEL1, TBX19, PCIF1, RBM27, WDR46, PFDN6, RBBP6,
MYORG, HBD, SFRP5, KRTCAP3, POLM, MTRNR2L2, NUDT9, DHX9, PRPSAP1, GPHRB, ANPEP, MTRNR2L8, RPAP1, TBC1D17, HMG20B, METAP1, TLE2, TMEM87B, RFWD3, ABCB6, GATA1, GP6, CISH, BAD, ORAI3,
SZRD1, GSTA4, PNMT, ZNF566, HTR5A, MED10, TNFSF9, UBASH3A, ZC3H14, GTF2IRD2B, DDX49, COPE, MUL1, INTS7, DTL, C2CD5, MRM1, TMX4, CMPK2, STK17A, ZCCHC8, DDOST, EZR, RHAG, PNN,
H4C3, GUK1, WDR74, ZNF670, SLC60A2, IVNS1ABP, ATL2, CTCF, GRWD1, YJU2, CMAS, PKM, UTP25, FAM178B, ZNG1B, ELOVL5, SPHK2, RPL18, TSPO2, MBTPS1, PI16, MTRF1L, ACTR1B, CREB3L3, ALAS1,
RPS19, TTC13, SMARCA5, SGK1, NFATC2IP, RFESD, IER5, CBFB, GSE1, OSGEPL1, HPD, LRRC71, TNPO2, CHD1, ICAM4, CDK4, ZNF253, AP1M1, RABEP2, CD58, UTP3, EXPH5, POMK, LARP4, CLPB,
KIAA1191, CENPF, C12orf43, VPS37A, CNOT7, SHISA7, FBXO11, ZBTB7A, AGPAT1, TAX1BP3, PSMD9, JUN, TJP1, FAM162B, ARL6IP1, MRPL34, RPTOR, PSMC6, SLC44A2, ELF1, PPIL3, NIF3L1, USP15, CCDC43, AK2,
EXOG, PLSCR2, METTL23, NCOA4, PIK3CA, ABCG2, ELAC2, PPP1R3B, CRISP1, RAB8A, IFRD2, BROX, AIDA, PTK2, STOML1, MAPKAPK5, PSMC4, TRIM33, DHRS12, JMJD6, ABCA7, CCDC174, CCNDBP1, SPN, PDCL3,
NT5C2, LIMS1, RELL1, RFPL2, DARS2, CENPL, MBNL1, TOGARAM1, KLHL28, AMOTL1, ZNF529, PRPSAP2, ZNF202, HMGB2, ZNF565, SYNGR1, EIF5A, PACSIN2, TTC32, EML1, AHSP, PPP2R1A, RPL8, ZNF146, NFE2L2,
APOC1, RPL35, ARPC5L, ATF6, SLC45A4, GPD2, RFXANK, SLC1A5, RFC1, ZNF768, PNPLA8, H2AZ2, MYO18A, CAST, HBS1L, RPA2, THG1L, SLC39A4, SEC62, APOBEC3F, CEP85L, KYAT1, SF3A2, PLTP, PLEKHJ1,
IFT27, POFUT1, PLAGL2, COX18, ATP6V0E1, LCMT2, MAPDA, CCNG1, CHM, SDF2L1, TPRG1L, AIRIM, SLC7A5, TREML2, STIM2, FAM20B, GRK6, PCGF5, IPO7, VWA5A, ADD1, CD2BP2, YLPM1, ZSCAN30, GTF2IRD2,
MRGPRE, STON2, OSBP2, R3HDM2, ARRDC4, SHC1, RPL10A, ATP2A3, HUS1, BRAP, SELENOK, CLDN14, CD8A, ZC3H15, SRP72, CKS1B, NR1H3, ACP2, PSMA4, H4C5, ZNG1A, HMGB1, PKLR, PFDN1, ATXN2L,
THAP7, KDM1A, EARS2, FANCD2, SEC14L1, ABCB10, TMEM109, EXOSC10, ACAD10, POLR2G, EPHX1, CARNMT1, TBC1D14, ISG20, FYN, B3GNT8, UBFD1, YBX1, MAST4, AGO2, NOP58, SGIP1, NCOA7, NCOA1, BORCS8,
ABT1, TRIM6-TRIM34, TRIM6, PSMD3, BTRC, ZNF45, PPCDC, APOBEC3D, PRORP, PPP2R3C, BANP, ZNF419, PPP2R2A, SFI1, RSRP1, ZNF446, EBF2, ARHGAP18, TFIP11, IL40, ZBED8, SFXN5, ILF3, APOBEC3G, IRF9,
OR2AT4, TRIM16L, DBR1, ARL13B, STAU2, SLC71A1, TNK2, AKAP5, ZNF414, THAP1, SNAP23, SNCA, FZR1, STAT6, PSPH, CCT6A, PLAAT3, KDELR2, B3GNT2, ITSN1, CRYZL1, NBN, SDSL, KCNRG, CD99L2,
PIK3R1, SLC39A6, DRC4, NBEAL2, TMEM248, SPHK1, TEF, IQGAP2, APTX, BOD1, DSE, XPNPEP1, HADHB, HADHA, ZNF582, NT5C3A, CLIP2, CORO1C, VPS18, ASH2L, KRT77, LRIG2, RANBP2, DHRS7B, IDH2,
CMSS1, TMEM186, PMM2, PCMT1, ARNT, SH3GL3, TSFM, PKIA, TOMM40, SNRPD2, QPCTL, BLOC1S5, DDIT4, IL33R, SKIC2, RPS6, NELFE, DUSP21, SUV39H1, PPP1R12B, GAR1, CREM, HSPA9, SACK1F, PTGR2,
FDXR, BRPF3, ZNF141, HAUS6, COQ7, ST8SIA4, TBC1D10B, MYL11, CLTA, MPV17L2, LSM11, GIMD1, IQSEC3, PSMA1, PALS1, ST8SIA1, FBRSL1, CARHSP1, ISYNA1, ATP1B2, CR1L, ZNF850, CCDC90B, IFITM10, POLA2,
ATP5F1D, THOC1, COMMD1, SREBF2, RNF138, PAIP2B, ACHE, SAP130, DHRS9, CLDN7, HSPA8, SH2D3C, LRP10, ADCK1, STAU1, FBH1, GPSM3, AXL, FEM1A, ILKAP, SSU72, TSLIG1, RBBP4, ING5, TMA7,
CCDC51, C2orf66, LRRC37B, TIMM22, RPS7, ELAC1, CREBL2, SOCS2, DMXL1, RAB11B, DCTN1, CCDC97, TRIM22, HYI, USF1, MNMIP1, SLC6A8, ZNF44, NSUN6, DSTN, TRMT2A, RANBP1, GTF2H3, INKA2, DDX20,
GRHL3, RPS11, RRBP1, UBE2L3, ZNF91, PRMT1, MACIR, TSPYL4, PKDCC, PIP5K1B, ZNF107, EIF2B1, GLRX2, NR2F1, DDX5, ABCB8, INO80, LOC730183, PRR19, PAFAH1B3, CEP68, ARCN1, PEX7, PCGF1, GPR155,
USP12, ZNF219, EP400, RPLP1, DNAJA4, ATP5MC1, SARAF, DCTN6, CHD3, DDX18, TP53BP1, ALDH1A2, SRCAP, C8orf76, FAM124B, TIPE1, VIPAS39, AHSA1, TRPM7, SC5D, IFRD1, SLC39A8, EED, RNF220, HSP90AA1,
SMG6, NCKIPSD, EEF1A1, BAX, CMTM6, DNAJA1, ARHGEF2, CYB5R3, TOP3B, GTPBP10, TUBA1B, PSMD12, VANGL1, ENSA, EXO1, ZNF195, ZNF8, SQSTM1, ROGDI, PHYHD1, KDM3A, CBX5, MRPL1, PTGS1, GTPBP1,
HHEX, MCRIP1, ANKRD17, ATP5PF, ZNF254, SMARCD3, SRSF6, CCNH, CNOT1, CFAP206, HMGCS1, AP3S1, ZNF382, RFK, SLC2A14, WDR43, BCL2L13, MIB2, FAM86B1, ING1, GDF2, NDUFV1, NHLRC4, ANXA11, WDPCP,
MDH1, ZNF613, TARBP2, NUCB2, FAM117A, PLAGL1, PCF11, GALNTL6, RHEX, ANAPC11, CYB5B, UBXN11, PDIA3, TRIM5, NDUFS2, NFKBIZ, ALDH3B1, SCFD2, GAB3, ZSCAN22, PRPF38B, PRXL2A, COA6, LRIF1, SNRNP70,
MTHFD2, DMBX1, SEMA4B, PROCA1, UBE2V1, SHISA5, MAP3K7, HSPH1, PPM1A, SLC37A4, IL13, NCOR1, KAT7, PJA2, CRY2, TFAM, CXXC5, KDM4B, PPA1, PAF1, EFCAB14, IQCH, AAGAB, ARRB1, TMED4,
PCK1, MEA1, KLHDC3, AHCY, ILF2, ZDHHC6, VTI1A, SLC20A1, ACKR1, NAPRT, ALG10, ATP13A1, SPTLC1, PIGV, EIF4G2, CDK12, PPRC1, DDX59, BSG, MTAP, RBM45, EIF4ENIF1, TMEM167B, EBP, SUSD1,
ADK, PES1, CDKN2B, NFKBIB, RTTN, ALYREF, ITGA2B, ADGRA3, ADAR, YRDC, C1orf122, EPDR1, SIRT2, TTL, TBCA, HOOK2, TRAPPC5, MAP3K2, MINK1, CERS4, LDAH, CFLAR, SRPRA, STK25, ADAMTS3,
FBL, RPRD2, ARAP3, XBP1, DIS3L, TBL3, SLC25A21, P4HB, ARIH1, SDHAF4, PLA2G2C, ADGRF3, RAP2B, RASSF4, KLHL18, KIF9, SMC1B, RIBC2, GSTCD, TMEM63C, TRA2B, WDTC1, CCDC91, AK7, GDPGP1,
CIB1, IL1RN, GAL3ST4, EEF1A2, SOS1, EFCAB6, SRSF2, MFSD11, GATA6, ALDH4A1, GFI1B, UBA52, CS, OSGEP, RPS27A, CLHC1, GOSR1, AHCTF1, MED13, TMEM181, CTDSP1, TSPAN5, DUS3L, FOXK2, NRL,
RPN2, SLC25A3, HIRA, ZNF268, EIF4E, BAIAP2, LOC100287896, LIPT2, HIC1, MRPL40, MLC1, LETM2, CADM2, MRPL52, LRRC59, HSP90AB1, HILPDA, RGPD2, RGPD1, DDX17, CHMP3, USP36, COPZ1, KCTD15, CLDND1,
WDR81, KRAS, SCAF11, TIGD1, EIF4E2, RBM15B, GCNT2, RNF40, CFAP119, RABGEF1, SUMO2, APEX1, ZNF771, SLF1, KIAA0825, FHL2, SERINC2, STIMATE-MUSTN1, STIMATE, KPNB1, FAM234A, HDDC3, GPR85, RALB, ACTMAP
